# URM1 activating enzyme activity

Organism: Arabidopsis thaliana
Source: Gene Ontology annotations
Aspect: molecular function
Evidence codes: IBA biological aspect of ancestor

Catalysis of the activation of the small ubiquitin-related modifier URM1, through the formation of an ATP-dependent high-energy thiolester bond.

Genes annotated directly (1):
- CNX5 (co-factor for nitrate, reductase and xanthine dehydrogenase 5): enables, IBA

Identifier: GO:0042292
Parent terms: is a ubiquitin-like modifier activating enzyme activity
